# Leukemia-Lymphoma Adult T-Cell

Organism: Homo sapiens
Source: miEAA, miRWalk Diseases mature

microRNAs (2):
hsa-miR-93-5p hsa-miR-130b-3p
